# T-B+NK+ severe combined immunodeficiency due to CORO1A deficiency

Organism: Homo sapiens
Source: Orphanet rare diseases and associated genes

A rare T-B+ severe combined immunodeficiency characterized by profoundly decreased levels of T-cells, normal B-cells, and low immunoglobulin levels. The thymus is present. Patients typically become symptomatic in infancy or early childhood with recurrent infections. Epstein-Barr virus (EBV)-associated B-cell lymphoproliferative syndrome/lymphoma and mucocutaneous-immunodeficiency syndrome have been reported in association. Some patients may show developmental delay, neurocognitive impairment, and behavioral dysfunction (in particular attention deficit-hyperactivity disorder).

Associated genes (1):
- CORO1A (coronin 1A): disease-causing germline mutation(s), PMID:23522482

Identifier: ORPHA:228003
Parent terms: is a T-B+NK+ severe combined immunodeficiency; is a T-B+ severe combined immunodeficiency
